Relations of Homo sapiens TMEM106A in curated interaction databases, through Pathway Commons

TMEM106A interacts with ABCA7 (BioGRID) [PMID 33961781]; ABHD12 (BioGRID) [PMID 33961781]; ADAM10 (BioGRID) [PMID 33961781]; ADAM17 (BioGRID) [PMID 33961781]; ADAM19 (BioGRID) [PMID 33961781]; ADAM9 (BioGRID) [PMID 33961781]; ADGRA3 (BioGRID) [PMID 33961781]; ADGRE5 (BioGRID) [PMID 33961781]; ADGRG1 (BioGRID) [PMID 33961781]; ANKLE2 (BioGRID) [PMID 33961781]; ANKRD46 (BioGRID) [PMID 33961781]; APLP2 (BioGRID) [PMID 33961781]; APP (BioGRID) [PMID 33961781]; ARF1 (IntAct/BioGRID) [PMID 21988832]; ARSK (BioGRID) [PMID 33961781]; ATP6AP2 (BioGRID) [PMID 33961781]; B3GAT3 (BioGRID) [PMID 33961781]; B3GNT2 (BioGRID) [PMID 33961781]; B4GALNT1 (BioGRID) [PMID 33961781]; B4GALT3 (BioGRID) [PMID 33961781]; B4GALT7 (BioGRID) [PMID 33961781]; BACE2 (BioGRID) [PMID 33961781]; C1QL4 (BioGRID) [PMID 33961781]; CACNA2D2 (BioGRID) [PMID 33961781]; CCPG1 (BioGRID) [PMID 33961781].
TMEM106A interacts with CDKAL1 (BioGRID) [PMID 33961781]; CELSR1 (BioGRID) [PMID 33961781]; CEMIP2 (BioGRID) [PMID 33961781]; CHID1 (BioGRID) [PMID 33961781]; CHPF2 (BioGRID) [PMID 33961781]; CHST12 (BioGRID) [PMID 33961781]; CHST14 (BioGRID) [PMID 33961781]; CHSY1 (BioGRID) [PMID 33961781]; CILP2 (BioGRID) [PMID 33961781]; CISD2 (BioGRID) [PMID 33961781]; CLPTM1 (BioGRID) [PMID 33961781]; CLSTN1 (BioGRID) [PMID 33961781]; CLSTN3 (BioGRID) [PMID 33961781]; CMTM6 (BioGRID) [PMID 33961781]; CNNM4 (BioGRID) [PMID 33961781]; CNTNAP1 (BioGRID) [PMID 33961781]; CRLF1 (BioGRID) [PMID 33961781]; CYB5R1 (BioGRID) [PMID 33961781]; DAG1 (BioGRID) [PMID 33961781]; DCAKD (BioGRID) [PMID 33961781]; DGCR2 (BioGRID) [PMID 33961781]; DHFR2 (BioGRID) [PMID 33961781]; DIPK1A (BioGRID) [PMID 33961781]; DIPK2A (BioGRID) [PMID 33961781]; DNAJC16 (BioGRID) [PMID 33961781].
TMEM106A interacts with DNAJC30 (BioGRID) [PMID 33961781]; DSC2 (BioGRID) [PMID 33961781]; ECE1 (BioGRID) [PMID 33961781]; EGFR (BioGRID) [PMID 33961781]; EIF2AK3 (BioGRID) [PMID 33961781]; ENPP1 (BioGRID) [PMID 33961781]; ENTPD2 (BioGRID) [PMID 33961781]; ENTPD3 (IntAct/BioGRID) [PMID 32296183]; ENTPD6 (BioGRID) [PMID 33961781]; EPHA1 (BioGRID) [PMID 33961781]; EPHB4 (BioGRID) [PMID 33961781]; ERF (BioGRID) [PMID 33961781]; ERG28 (IntAct/BioGRID) [PMID 32296183]; ERVMER34-1 (BioGRID) [PMID 33961781]; ETV3 (BioGRID) [PMID 33961781]; EXT2 (BioGRID) [PMID 33961781]; EXTL3 (BioGRID) [PMID 33961781]; F10 (BioGRID) [PMID 33961781]; FAM20C (BioGRID) [PMID 33961781]; FAM3C (BioGRID) [PMID 33961781]; FKBP8 (BioGRID) [PMID 33961781]; FURIN (BioGRID) [PMID 33961781]; FUT8 (BioGRID) [PMID 33961781]; GALNT12 (BioGRID) [PMID 33961781]; GALNT14 (BioGRID) [PMID 33961781].
TMEM106A interacts with GALNT2 (BioGRID) [PMID 33961781]; GALNT5 (BioGRID) [PMID 33961781]; GAS6 (BioGRID) [PMID 33961781]; GCNT1 (BioGRID) [PMID 33961781]; GDF15 (BioGRID) [PMID 33961781]; GJB2 (IntAct/BioGRID) [PMID 32296183]; GLB1L2 (BioGRID) [PMID 33961781]; GLT8D1 (BioGRID) [PMID 33961781]; GNPTAB (BioGRID) [PMID 33961781]; GOSR2 (IntAct/BioGRID) [PMID 32296183]; GPX8 (BioGRID) [PMID 33961781]; GXYLT1 (BioGRID) [PMID 33961781]; HFE (BioGRID) [PMID 33961781]; HLA-DQA1 (BioGRID) [PMID 33961781]; HLA-DQB1 (BioGRID) [PMID 33961781]; HLA-DRB1 (BioGRID) [PMID 33961781]; HLA-DRB3 (BioGRID) [PMID 33961781]; HLA-E (BioGRID) [PMID 33961781]; HLA-F (BioGRID) [PMID 33961781]; HMOX1 (BioGRID) [PMID 33961781]; HS3ST1 (BioGRID) [PMID 33961781]; HS6ST1 (BioGRID) [PMID 33961781]; HS6ST2 (BioGRID) [PMID 33961781]; HYAL2 (BioGRID) [PMID 33961781]; IGFBP5 (IntAct/BioGRID) [PMID 32296183].
TMEM106A interacts with INSR (BioGRID) [PMID 33961781]; ITFG1 (BioGRID) [PMID 33961781]; ITGA5 (BioGRID) [PMID 33961781]; ITGA6 (BioGRID) [PMID 33961781]; ITGAV (BioGRID) [PMID 33961781]; ITGB5 (BioGRID) [PMID 33961781]; JAG2 (BioGRID) [PMID 33961781]; KDELR1 (BioGRID) [PMID 33961781]; KIAA2013 (BioGRID) [PMID 33961781]; LAMB3 (BioGRID) [PMID 33961781]; LDLR (BioGRID) [PMID 33961781]; LEMD3 (BioGRID) [PMID 33961781]; LMAN2L (BioGRID) [PMID 33961781]; LRFN1 (BioGRID) [PMID 33961781]; LRFN3 (BioGRID) [PMID 33961781]; LRFN4 (BioGRID) [PMID 33961781]; LRIG2 (BioGRID) [PMID 33961781]; LRRC3 (BioGRID) [PMID 33961781]; MAD2L2 (BioGRID) [PMID 33961781]; MAN1A1 (BioGRID) [PMID 33961781]; MAN2A2 (BioGRID) [PMID 33961781]; MBTPS1 (BioGRID) [PMID 33961781]; METRN (BioGRID) [PMID 33961781]; MGAT5 (BioGRID) [PMID 33961781]; MGRN1 (BioGRID) [PMID 33961781].
TMEM106A interacts with MIA3 (BioGRID) [PMID 33961781]; MR1 (BioGRID) [PMID 33961781]; MST1R (BioGRID) [PMID 33961781]; NCLN (BioGRID) [PMID 33961781]; NDST1 (BioGRID) [PMID 33961781]; NECTIN2 (BioGRID) [PMID 33961781]; NECTIN3 (BioGRID) [PMID 33961781]; NLGN2 (BioGRID) [PMID 33961781]; NMU (BioGRID) [PMID 33961781]; NOMO1 (BioGRID) [PMID 33961781]; NR2F2 (BioGRID) [PMID 33961781]; NSUN3 (BioGRID) [PMID 33961781]; NT5E (BioGRID) [PMID 33961781]; OAF (BioGRID) [PMID 33961781]; P4HTM (BioGRID) [PMID 33961781]; PAM (BioGRID) [PMID 33961781]; PBXIP1 (BioGRID) [PMID 33961781]; PGAM2 (BioGRID) [PMID 33961781]; PGAP6 (BioGRID) [PMID 33961781]; PIGK (BioGRID) [PMID 33961781]; PIGO (BioGRID) [PMID 33961781]; PKMYT1 (BioGRID) [PMID 33961781]; PLXNA1 (BioGRID) [PMID 33961781]; PLXNA3 (BioGRID) [PMID 33961781]; PLXNB2 (BioGRID) [PMID 33961781].
TMEM106A interacts with PODXL (BioGRID) [PMID 33961781]; POGLUT2 (BioGRID) [PMID 33961781]; POMGNT2 (BioGRID) [PMID 33961781]; POMK (BioGRID) [PMID 33961781]; PON2 (BioGRID) [PMID 33961781]; PRF1 (BioGRID) [PMID 33961781]; PRXL2A (BioGRID) [PMID 33961781]; PTGFRN (BioGRID) [PMID 33961781]; PTPRU (BioGRID) [PMID 33961781]; QSOX1 (BioGRID) [PMID 33961781]; RDH11 (BioGRID) [PMID 33961781]; RFNG (BioGRID) [PMID 33961781]; RHOU (BioGRID) [PMID 26598620]; ROR2 (BioGRID) [PMID 33961781]; RTL8C (BioGRID) [PMID 33961781]; RTN4RL2 (BioGRID) [PMID 33961781]; SCARA3 (BioGRID) [PMID 33961781]; SCNN1A (BioGRID) [PMID 33961781]; SEL1L3 (BioGRID) [PMID 33961781]; SELENON (BioGRID) [PMID 33961781]; SEMA4B (BioGRID) [PMID 33961781]; SEMA4D (BioGRID) [PMID 33961781]; SEMA4F (BioGRID) [PMID 33961781]; SEMA4G (BioGRID) [PMID 33961781]; SEMA6B (BioGRID) [PMID 33961781].
TMEM106A interacts with SGCB (BioGRID) [PMID 33961781]; SLC39A4 (BioGRID) [PMID 33961781]; SLC39A6 (BioGRID) [PMID 33961781]; SPINT1 (BioGRID) [PMID 33961781]; ST14 (BioGRID) [PMID 33961781]; STIM1 (BioGRID) [PMID 33961781]; STIM2 (BioGRID) [PMID 33961781]; STOM (BioGRID) [PMID 33961781]; SUN1 (BioGRID) [PMID 33961781]; SUN2 (BioGRID) [PMID 33961781]; SUSD1 (BioGRID) [PMID 33961781]; SUSD2 (BioGRID) [PMID 33961781]; TAPBP (BioGRID) [PMID 33961781]; TCTN3 (BioGRID) [PMID 33961781]; TMEM106B (BioGRID) [PMID 33961781]; TMEM106C (IntAct/BioGRID) [PMID 32296183, 33961781]; TMEM107 (IntAct/BioGRID) [PMID 32296183]; TMEM128 (IntAct/BioGRID) [PMID 32296183]; TMEM131 (BioGRID) [PMID 33961781]; TMEM131L (BioGRID) [PMID 33961781]; TMEM132A (BioGRID) [PMID 33961781]; TMEM30A (BioGRID) [PMID 33961781]; TMEM43 (BioGRID) [PMID 33961781]; TMEM86B (IntAct/BioGRID) [PMID 32296183]; TMTC2 (BioGRID) [PMID 33961781].
TMEM106A interacts with TMX4 (BioGRID) [PMID 33961781]; TNMD (IntAct/BioGRID) [PMID 32296183]; TOR1A (BioGRID) [PMID 33961781]; TOR1AIP2 (BioGRID) [PMID 33961781]; TOR1B (BioGRID) [PMID 33961781]; TOR4A (BioGRID) [PMID 33961781]; TPST2 (BioGRID) [PMID 33961781]; TSPAN4 (IntAct/BioGRID) [PMID 32296183]; TTC13 (BioGRID) [PMID 33961781]; TTC17 (BioGRID) [PMID 33961781]; TYW1 (BioGRID) [PMID 33961781]; UGT8 (BioGRID) [PMID 33961781]; UXS1 (BioGRID) [PMID 33961781].